# urea carboxylase activity

Organism: Candida tropicalis MYA-3404
Source: Gene Ontology annotations
Aspect: molecular function
Evidence codes: IEA electronic annotation

Catalysis of the reaction: ATP + bicarbonate + urea = ADP + 2 H+ + phosphate + urea-1-carboxylate.

Genes annotated directly (1):
- DUR1,2 (bifunctional urea carboxylase/allophanate hydrolase): enables, IEA

Identifier: GO:0004847
Parent terms: is a ligase activity, forming carbon-nitrogen bonds
